# cerebrovascular endothelial cell

Organism: Homo sapiens
Source: Harmonizome dataset TISSUES Text-mining Tissue Protein Expression Evidence Scores
Set type: tissue
Association: protein-tissue associations from automated text-mining of biomedical literature
Measurement: association by text-mining

Endothelial cell of or involving the cerebrum and the blood vessels supplying it. (BRENDA Tissue and Enzyme Source Ontology, BTO_0000238)

Genes (44):
OCLN, VIL1, IDE, VCAM1, ICAM1, BEAN1, AFM, TAP1, DYNC1I2, TNF, HRG, RAPGEF3, SLC7A5, POR, DLD, RPS6KA5, TJP1, ENDOG, RARRES2, SIK1, USF2, PLTP, IFNGR1, MBP, MME,
PROCR, EDN1, F8, IL1A, CIITA, IL1B, CASP3, RBPJ, OLR1, NOS3, RAC2, CSF1, ANXA1, DIABLO, MX1, SLC35A2, NFE2L2, BEND3, CCR1
